# acyl carrier activity

Organism: Canis lupus familiaris
Source: Gene Ontology annotations
Aspect: molecular function
Evidence codes: IBA biological aspect of ancestor; IEA electronic annotation

Binding an acyl group and presenting it for processing or offloading to a cognate enzyme. Covalently binds the acyl group via a phosphopantetheine prosthetic group and mediates protein-protein interactions with the enzyme conferring specificity. The acyl carrier protein (ACP) presents substrates to enzymes involved in fatty acid biosynthesis or in polyketide secondary metabolite biosynthesis.

Genes annotated directly (2):
- A0A8I3MMT1: enables, IBA; IEA
- NDUFAB1 (NADH:ubiquinone oxidoreductase subunit AB1): enables, IBA; IEA

Identifier: GO:0000036
Synonyms: ACP phosphopantetheine attachment site binding involved in fatty acid biosynthetic process
Parent terms: is a ACP phosphopantetheine attachment site binding; is a phosphopantetheine-dependent carrier activity
